fibrinogen binding
Canis lupus familiaris, Gene Ontology annotations

Binding to fibrinogen, a highly soluble hexameric glycoprotein complex that is found in blood plasma and is converted to fibrin by thrombin in the coagulation cascade.

Identifier: GO:0070051
Parent terms: is a protein-containing complex binding
Aspect: molecular function
Evidence codes: IBA biological aspect of ancestor; IEA electronic annotation

Genes annotated directly (1):
- ITGB3 (integrin subunit beta 3): contributes to, IBA | enables, IEA

Genes annotated directly: enables, IEA (4):
CDH5 FBLN1 MFAP2 THBS1
